Organism: Homo sapiens
Source: miEAA, miRPathDB GO Biological process mature

microRNAs (7):
- hsa-miR-126-3p
- hsa-miR-196b-5p
- hsa-miR-200c-3p
- hsa-miR-205-5p
- hsa-miR-206
- hsa-miR-451a
- hsa-miR-4670-5p

microRNA set: metal ion transport
